Organism: Mus musculus
Source: MSigDB 2026.2.Mm, GO biological process

Members (29):
- Ada (adenosine deaminase)
- Adk (adenosine kinase)
- Adsl (adenylosuccinate lyase)
- Ampd1 (adenosine monophosphate deaminase 1)
- Ampd2 (adenosine monophosphate deaminase 2)
- Ampd3 (adenosine monophosphate deaminase 3)
- Aprt (adenine phosphoribosyl transferase)
- Atic (5-aminoimidazole-4-carboxamide ribonucleotide formyltransferase/IMP cyclohydrolase)
- Gart (phosphoribosylglycinamide formyltransferase)
- Gda (guanine deaminase)
- Gmpr2 (guanosine monophosphate reductase 2)
- Gmps (guanine monophosphate synthetase)
- Guk1 (guanylate kinase 1)
- Hprt1 (hypoxanthine phosphoribosyltransferase 1)
- Impdh1 (inosine monophosphate dehydrogenase 1)
- Impdh2 (inosine monophosphate dehydrogenase 2)
- Nt5c (5',3'-nucleotidase, cytosolic)
- Nt5c2 (5'-nucleotidase, cytosolic II)
- Nt5m (5',3'-nucleotidase, mitochondrial)
- Paics (phosphoribosylaminoimidazole carboxylase, phosphoribosylaminoribosylaminoimidazole, succinocarboxamide synthetase)
- Pals1 (protein associated with LIN7 1, MAGUK family member)
- Pals2 (protein associated with LIN7 2, MAGUK family member)
- Pfas (phosphoribosylformylglycinamidine synthase (FGAR amidotransferase))
- Pnp (purine-nucleoside phosphorylase)
- Ppat (phosphoribosyl pyrophosphate amidotransferase)
- Uox (urate oxidase)
- Urad (ureidoimidazoline (2-oxo-4-hydroxy-4-carboxy-5) decarboxylase)
- Urah (urate (5-hydroxyiso-) hydrolase)
- Xdh (xanthine dehydrogenase)

Gene set: GOBP_GMP_METABOLIC_PROCESS
GMP metabolic process
Exact source: GO:0046037
